Organism: Mus musculus (genes given as human orthologs)
Source: Harmonizome dataset Allen Brain Atlas Adult Mouse Brain Tissue Gene Expression Profiles
Set type: tissue
Association: gene-tissue associations by differential expression of gene across tissues
Measurement: gene expression by in situ hybridization

High expression (576):
NUDT11, SPAG4, CHRNA7, HERC2, DNAH14, P4HTM, EMX2, CD36, C1QB, UMOD, SPAG6, SERPINB7, TTC12, IFT70B, DGAT1, RNF111, PRPF40B, ADH1C, RNF166, LAX1, ISM1, SLC30A4, DGKQ, CD3E, ANKRD24,
CCL28, NME1, SBK3, EOGT, RNF103, FGD5, TCN2, SPATA24, KIF26A, MTHFD2L, NAA16, TNFSF18, LONP1, HK1, TPH2, MASTL, PSMA6, BLTP1, MAOB, UCN, SLC71A1, DRC11, ALDH5A1, MYBPH, CASTOR2,
WDR64, CARMIL3, ARHGEF15, PYGO1, HSD17B12, CLCN5, GNG5, COLGALT1, DECR2, GP1BB, MAP4K2, FDFT1, CMA1, TRAP1, SLC32A1, PNMA8B, SHOC1, SPAG16, SERGEF, ASCC1, PI4KA, HOXC9, STEAP4, EGFLAM, ZNF616,
PLEKHG4, GPC5, RBM3, ZBTB4, ARHGEF11, TJP3, ARRB2, TECR, CREBRF, CDS2, ORMDL2, MMP28, SH3GLB2, USP19, ZBTB2, HDAC6, CCT4, SMYD3, FAM227A, FAM228B, SARS1, ATF7, PCM1, MVD, OR4C45,
MTERF3, SLC19A3, ERO1A, DTNA, MANBA, RTRAF, LHFPL3, SCRIB, ISCU, CCDC125, MEPE, BCAM, IP6K1, LRRC43, PCDH11X, LAMP3, SAXO4, ECI1, TMEM204, RIMKLB, GIP, SLC45A2, MOB4, SLC22A3, TUBB3,
TGFBR2, DVL1, PAX7, TSPAN32, MCRIP1, MCCC1, SLC2A1, GHRL, TSC1, HDAC10, BBX, CDH8, ASAH1, CFAP45, LRRC46, ZDHHC1, RLN3, CGREF1, RGS13, TBC1D8B, TRUB1, DNTTIP1, DNAI3, DNAJC12, DHX9,
VIT, NFKBIL1, GUCY2F, SPATC1L, PARN, NFKB1, CRIP3, GRK2, UQCRFS1, RNF14, OOSP2, KCNJ13, DGKA, FGFR3, NBR1, ENPP5, CNTNAP4, NAGPA, CERT1, VCAM1, CLEC6A, DDX3Y, OTOR, CDADC1, PGAM1,
C4orf17, STARD5, SPG7, C14orf93, KLHL22, PLOD2, RGS5, RHOC, TIMM17B, NLRC4, DYNLT4, SNRPD3, SKAP2, RBPJ, UBAP2, HDAC3, FABP1, OAT, SUSD2, CA14, DLL1, ELAVL2, EIF5A, GET1, GPKOW,
RPS17, ARMC2, HCAR2, ANKRD6, TSR2, MIA, AMPD3, TMEM212, ANTKMT, CFAP44, CXCR4, MAPK15, DLEC1, HYOU1, MRPL35, AP3M1, HNRNPA2B1, ZW10, SLIT2, TEKT1, SLC36A1, SLC24A5, DEPDC5, CRAT, TNFSF13,
PHKG2, H2AZ2, RAPH1, SYCP2, SLC16A12, DSC2, POLR3K, SOX2, CFAP43, GLTPD2, KCNMB1, AKNAD1, DCTN4, GOT2, ZSCAN29, PDGFRL, SLC25A27, ALLC, DCPS, LRRC47, HENMT1, SELENOI, SYNJ2BP, DOK2, RPL26,
GGNBP2, TCTA, PKIB, PAX3, PGD, COBLL1, TTLL9, VAPB, TAFAZZIN, SAR1B, NAV1, TMEM41B, HIGD1A, AK7, CAB39L, AGR3, HPS1, GPR62, RDH10, VPS33B, DSTYK, KIFC2, ERGIC1, SEMA3B, UBP1,
IQCF1, SGO1, POP7, SEC24A, INSIG1, MIS18BP1, SGPL1, GOLGB1, SLC6A1, GFRAL, ACAT1, PDE7A, ATG2B, GPATCH8, LRRC24, CHRNA5, DENND6A, NEDD1, CCSER1, MSANTD4, NUBP2, SLC7A1, SRP19, EFR3B, FAM76B,
SAMD3, C19orf44, AMN1, FNDC8, SLC22A23, DCAF11, SEMA6C, SLC6A4, QNG1, VGF, AXL, DBH, ZFYVE16, IGF1, DNAAF3, ZNF76, ZNF566, CORIN, YARS2, TERF2, COMTD1, CNTRL, KLHL1, POLR1C, RRAGB,
MAST1, SNX32, C16orf90, ATP5MC1, ACSL5, SPA17, TMCO1, CA12, HTR1A, WDR77, ZNF799, SPATA18, MGRN1, LRFN5, RB1CC1, PBXIP1, ARHGAP12, ABCB8, TMEM33, SOX9, ZFC3H1, OSCP1, ABAT, ELOVL6, MRGPRG,
KRT84, PRR9, IGDCC3, GOT1L1, CDH22, ECRG4, INPP5F, TAS2R41, HSPBP1, AP3B1, RAG2, TMX2, BACE1, RPRD1A, GAD1, OXSR1, SEPTIN5, OGDH, PRKN, DSG2, FRAT2, SMARCA5, CYP51A1, KCTD8, UBA2,
SLC4A3, TMEM47, GPR65, ZDBF2, NUDT16L1, FXR1, VPS4B, LRRC36, RPL37A, TUBGCP3, KMT2E, AQP1, ZMAT3, IDH3G, C20orf96, ZFPM2, DNAJC4, SEMA3D, FH, FAM149A, GAD2, TMEM87B, LTAP1, SMAD5, MKKS,
KXD1, PCDHB11, CLK1, GPR149, COPRS, RRP15, APEH, TAFA5, CAMP, SLC6A2, OR5I1, ITPR2, RMDN1, LRFN3, ZNF569, BCHE, KLF2, GPLD1, MECP2, GPAT3, BRCA1, MAP4K4, OPN4, PHB1, GABPA,
ETFB, TCF23, STARD4, TULP3, PTPN14, CA9, IRF4, MAP3K2, DFFB, CUL4B, KCP, TMEM117, SDAD1, TMEM126A, B4GALT4, ATXN7L1, CD82, RAC3, PTBP2, RNF217, PPP1R16A, C1R, CHSY1, NHLH2, SP8,
CMKLR1, CFAP100, OPHN1, FBXL19, MORF4L1, NAP1L5, LSR, ARMH1, DNAH12, PSME3, STK33, RAB34, PRSS41, POFUT1, MARCHF8, NMB, ZCWPW2, EIF4EBP3, MEIG1, EPHX2, EPGN, GPR171, BBS4, FARSB, POGLUT1,
INSYN2A, ST6GALNAC2, RBM4, LRRC38, TICAM1, RRAGC, SLCO2B1, ACTBL2, AP3S2, PANK4, SLC16A5, TMEM106B, ARFGEF2, GALNT2, WIPI2, RAD51D, FLRT3, FIGN, SEC23A, RBMS3, AVPR2, CLDN1, SEPTIN3, SMIM5, SELENON,
USP22, MICOS10, CCDC159, OR52B4, OR52D1, LRPAP1, GSTO1, ADAMTS5, CTBP2, TMED10, PRAM1, NUP98, GTSF1, CRISP1, HSPA12B, DNAJC25, CIB1, CRLS1, GAB3, CCDC61, HTR2C, CDH24, ATP13A2, RERE, CAPN6,
IRX1, CEACAM20, FEM1B, CDK16, ESAM, SLC39A11, SPRY3, RSPH3, IFT81, OTP, TRPM3, CBFB, WFDC8, PPIB, NR2F2, FNDC5, ZSCAN26, PGRMC2, ODF4, TAF1, CLCN7, KCNMB2, STK39, NRSN1, RALYL,
TADA2B, RNASEL, PSMB2, TMEM67, ZC3H12C, ATG3, TYW2, HSP90B1, WRNIP1, LETM1, FAM184A, TINAG, EN1, OXA1L, MIP, PTGR2, ENKUR, DCT, SNRNP35, CRX, GUCY2C, IRX3, SPN, LMO1, CASKIN1,
NT5C3B

Low expression (453):
KIF2C A1CF ZCCHC24 CDC20 EIF4EBP2 OXGR1 CCDC154 HAUS7 PARP9 NUDT13 LARGE2 YIPF7 ICAM2 GABRA5 CHP2 USP1 CCDC73 SOST TMEM17 SEC14L3 FNDC7 MRGPRX1 REEP6 TRIAP1 HEYL
CEP290 RNASEH2B USP43 TAP1 IL18 COL7A1 EIF1AD HYCC2 GNRHR KNG1 PTGR1 FAM131A TRIB2 PHF21A LRP4 SLC30A8 LOC728637 TIAM2 DERL2 NPL TNFRSF25 NMI RBM20 NXNL1 USP15
FBXL20 DHX32 INTS7 AADAT WDR76 LNX2 TSLIG3A SLC23A1 IL36B MZT1 PLXND1 HAUS1 PHTF1 EXTL3 PRR5 FBXO47 IL17RD CERS6 CRLF1 SDS ESRP1 CGRRF1 ITGAM SYCN PLCH2
BET1L MTMR2 TMA16 ARPP19 MTG2 IL1A VRK2 DMRT1 LRRC66 GBP4 CD28 LENEP POLR2H GET4 OR1I1 CZIB CCR5 SLC16A10 PDK1 ETFBKMT NANP DSC1 VMO1 RSPH6A RNPS1
OBP2B TWF1 CCDC157 LZTS1 PFAS ZBTB10 FEZF2 GPHB5 C1orf162 COXFA4L3 NUDT9 ALOX5AP KRT23 SYNCRIP FABP6 NOL11 CLCA1 REEP4 TXNL4B EFNA3 NEU3 CCDC12 TMEM38B IP6K3 TOR1B
ZWILCH IL31RA ORC4 RPL27 SLC9B1 F2RL1 PARP2 FTSJ1 ZGRF1 SH3BP1 HS2ST1 SH2D4B LDLRAP1 TCL1A GPN2 CDKL3 ZPLD1 PHKG1 MDFIC GPR20 APOH EIF6 APOBEC3B GRK1 CD302
COMMD5 RCSD1 TRIM54 MRPS18C CWC27 MGME1 PFN3 GDNF LHX6 TMEM161B LIPM RALY SMC5 NAPRT POP1 NFXL1 MRPS21 NEK7 BRAP CYP4A22 ACE2 GFM2 SERPINA6 CCDC9 ARID3A
MED26 DELE1 ANGPTL2 KRT25 TRAPPC2 GSDMD TCAP MICAL1 ADRB2 FZD1 YIPF4 SLC25A20 STXBP2 CDCA5 ZSCAN20 SPON2 PARP3 DHDH IGF2BP2 CSTF2T PLEKHF1 THBS1 HSD17B1 EIF2AK1 CLRN1
RPAP2 PACRGL XXYLT1 RPS6KB1 SCGB1A1 PROS1 EIF3B PPP1R3G SFXN2 ZFP36 CASTOR1 WDR19 CRABP2 KLK8 HSCB DCTPP1 OR52B2 FBP1 ANKRD2 TRH SYNGR4 XRCC6 SPMIP10 POMK UBA1
NECAB1 POMT1 SLC50A1 YPEL1 ATP23 FBXL18 HIP1 MS4A1 NAB2 ROBO2 CPA1 ZNF317 VMA22 POU4F2 SLK CLBA1 DNASE2B IRF2 RIPK1 C9orf78 KLHL10 IL13 ISX TBX19 UBA7
ART1 XPO7 MAIP1 TPP1 CEP95 CASP3 MAP7 SPMIP5 DCAF17 RGS19 ECM2 SOWAHD CPT1B PHYHIP PLEKHA4 SLC12A4 NMRK1 PLSCR4 TBC1D10A DDX46 H1-2 MCCC2 NT5DC2 CPT1C WDR45B
METTL5 LHX2 ZBTB35 NADSYN1 GPR34 METTL23 LRRC2 CLIC1 VGLL4 FGFR1OP2 JAM2 RPL37 CCDC77 LIPI TBL3 HPD AP3S1 SELE TMCC3 ZC4H2 SP6 SF3B3 PDE6A FGFBP3 SLC36A3
MINDY3 STOX1 CLHC1 FHL2 MARK3 NEK6 FAAP24 PHTF2 FAM167B ASB11 METTL4 SLC25A30 FAM78A GIMAP1-GIMAP5 TRARG1 INO80 LUC7L BCL2L13 LYG2 TMEM128 LEPR ARHGAP30 RBP4 SPNS3 DNM2
ESRP2 ZNF613 ACTG2 NCOA2 SMIM24 PEAK1 MED25 UNG TTC8 LARP4B TRDMT1 FAM110A CRYBG1 NIPAL1 TSSK2 LIPK RIOK2 PIP4K2A CNKSR1 LCP2 PLA2G2E EMID1 TOR4A PLEKHA1 GUCD1
CD4 AEBP2 ZNF334 RADX CD22 MLEC IL17B ZC3H18 METRNL C6orf15 POLR3C CDHR5 RAB23 GMPPB RBM12 UBE2W RMND1 PRICKLE2 CCS CES3 EGLN2 ACSM3 FGG PRSS23 IL25
GPT APOA2 KIF2B NOC4L KRT7 TEKT3 SNED1 POLE2 TPM3 OBSCN PIK3R2 MAN2A1 FBXO32 ELOVL4 RTL1 TMEM63C TIPIN APPBP2 SMO MAD2L2 TTC23 RPS6KA6 OR11L1 C8orf33 AOAH
GTF2E2 LIMD2 IQCE FAM174C C8A AMBRA1 CXCL17 DCBLD1 NOC2L F2 SCAMP2 CCDC110 UPK3BL1 MCHR1 OSMR ZNF436 TIA1 STIM1 PIWIL1 VCPKMT TPK1 DGKH CCDC134 NTMT1 DIABLO
SORCS2 ADAM2 DNAJB11 GTF2A2 TMCO5A OR51F2 PLEC DPP7 RFX2 TMEM253 TIPE2 TARS1 DACT2 RHEBL1 INF2 ZNF467 ZC3H12D CAMK1D BCL9L TAL2 VPS53 KLHL40 CYP39A1 ANAPC11 C1orf53
MIDN SMPD4 ARL6

Gene list: periventricular stratum of r1BM
